Ets1
Mus musculus, miEAA, miRTarBase mature

microRNAs (15):
mmu-miR-148a-3p, mmu-miR-148b-3p, mmu-miR-152-3p, mmu-miR-155-5p, mmu-miR-1960, mmu-miR-1a-3p, mmu-miR-222-3p, mmu-miR-223-3p, mmu-miR-326-3p, mmu-miR-329-3p, mmu-miR-342-3p, mmu-miR-344f-5p, mmu-miR-362-3p, mmu-miR-466i-3p, mmu-miR-541-5p
